2',3'-cyclic-nucleotide 2'-phosphodiesterase activity
Homo sapiens, Gene Ontology annotations

Catalysis of the reaction: nucleoside 2',3'-cyclic phosphate + H2O = nucleoside 3'-phosphate.

Identifier: GO:0008663
Parent terms: is a cyclic-nucleotide phosphodiesterase activity
Aspect: molecular function
Evidence codes: IBA biological aspect of ancestor

Genes annotated directly (1):
- ADPRM (ADP-ribose/CDP-alcohol diphosphatase, manganese dependent): enables, IBA
